Organism: Drosophila melanogaster
Source: Gene Ontology annotations
Aspect: molecular function
Evidence codes: IBA biological aspect of ancestor; IDA direct assay; IEA electronic annotation; ISS sequence or structural similarity

Genes annotated directly (8):
- CG10165 (uncharacterized protein): enables, IEA; ISS
- CG10337 (uncharacterized protein): enables, IEA; ISS
- CG1275 (uncharacterized protein): enables, ISS
- CG13077 (uncharacterized protein): enables, IDA PMID:40592826; IEA; ISS
- CG13078 (uncharacterized protein): enables, IDA PMID:40592826; IEA; ISS
- CG3592 (uncharacterized protein): enables, IEA; ISS
- CG8399 (uncharacterized protein): enables, IDA PMID:24410448; IBA
- nemy (no extended memory): enables, ISS

GO term: transmembrane ascorbate ferrireductase activity
Oxidation of Fe(3+) to Fe(2+) on the outer side of a membrane coupled to the reduction of L-ascorbate to monodehydro-L-ascorbate radical on the inner side of a membrane. Electrons get transferred across the membrane during the reaction.
Identifier: GO:0140571
Synonyms: ascorbate-cytochrome b5 reductase activity; L-ascorbate-cytochrome-b5 reductase activity; L-ascorbate:ferricytochrome-b5 oxidoreductase activity
Parent terms: is a oxidoreduction-driven active transmembrane transporter activity; is a oxidoreductase activity, acting on metal ions
